ZNF273 (zinc finger protein 273)
Homo sapiens, ChEA3 tissue library, endocrine glands

Content: genes co-expressed with the factor in samples of this tissue

Co-expressed genes (300):
TVP23C, RRN3P1, PIGL, RP11-15G8.1, SLC25A34, SLC25A45, RP11-270M14.1, KIAA2012, BEND2, SYNPO2L, RP11-503N18.5, OSBPL6, ZNF660, AC008132.13, GDPGP1, TPH1, ZC3H12B, EFCAB12, PKD2L2, CCDC200, MACC1, RP11-617J18.1, FUT9, RP3-370M22.8, HSD17B2,
DLX6, DAMA-236L13.20, MS4A10, ZNF396, DADB-127H9.10, RNF7, ZBTB8A, DNASE1, CDKL1, GTF2H2C, TNIP3, DNAAF1, ANKRD18CP, ZNF605, INPP5B, ZNF546, C2orf92, MSX1, GANC, RP11-484L7.1, SP110, MTHFD2L, ATP8B3, FILIP1, ZNF829,
FRG1HP, SSTR2, LMOD3, CEP43, RP11-848P1.9, TEX9, ELOCP33, ZNG1C, SCAND2P, DFFB, CA14, SMIM31, MYT1L, MTND4P30, CDX1, ANKRD30BP2, CATIP, CEP41, ROCK1P1, SPRYD7, CTD-2545G14.7, RPS23P8, RPSAP15, ZNG1E, CTD-2062F14.2,
CCDC163, SCHIP1, WIPF3, LRG1, PRXL2C, AC091493.1, ANKRD19P, PRKY, ZNF493, TBCCD1, INCA1, RRN3P3, DDX43, UBE2Q2P2, AC129778.2, H2BC1, CTD-2651B20.5, ZNF788P, ZNF519, MTRNR2L7, ZNF747, ALG14, KCNG4, ZNF26, FAM9C,
STMND1, AC074019.2, USP49, LLNLF-187D8.1, ZNF492, NUDT6, GRIN2A, WHR1, A1BG, PPHLN1, STK31, CNKSR3, C4BPB, TMEM17, TCL1B, SH2D3A, ZNF284, HSP90AA4P, ZNF321P, PRR19, PER2, NWD1, ANKRD1, CCDC157, NPAP1,
ZNF708, MYL5, CA5A, SLC25A33, LRRC2, WHAMMP3, METTL21A, DMAC2L, SLA2, B3GAT2, AC093642.5, KCNH6, POU5F1, AC006386.1, AC012005.1, SV2C, SLC2A4, RBM22P2, E2F2, SLC7A3, AFMID, EMP2, DAW1, RPS2P46, RPAIN,
MLANA, VRK3, GTF2H3, PGM5P2, RASGEF1B, ZIM3, STK33P1, GBP1P1, NKAP, SLC19A4P, MOGAT3, ST8SIA1, ICA1L, NAALADL2, RP11-10O17.1, RP11-405L18.4, ATP6AP1L, AKAP5, GMEB1, SPINK9, SENP5, MYOG, ESRRB, PIGBOS1, ZIC1,
MAEL, DPPA4, AK9, KAT7, ITPRIPL1, METTL8, MYB, RP13-492C18.2, KMT5C, GOLGA6L22, PHKG2, AFG2A, STAG3L2, DLEU1, RP1-34L19.1, KLRG1, OR1AB1P, ZNF774, HMGN1P14, PMM2, RP1-283E3.4, NR6A1, LIN28A, MTCO1P14, SPATA3,
ZNF383, SINHCAFP3, RP11-1396O13.2, RPL21P122, PCDHGA8, USP8, HNF4A, RP11-365F18.3, CCDC122, CFAP97D1, RP11-465B22.3, NCALD, TFDP2, ZNF544, ANKFN1, ZNF43, MAGEH1, EEF1A1P31, CTD-2547L16.3, CLDN18, CTD-2184D3.1, ZC3H6, SLC60A1, SPRYD4, SPAAR,
GPR83, DIS3L, GINS4, SYCP3, PLA2G4B, GPALPP1, CYP2C19, RP11-404O13.4, ERVMER34-1, RP11-308D16.2, AIPL1, ANKRD55, RP11-134G8.6, RP11-722G7.1, NMUR1, SLC35A3, NOS1, NOP16, ZNF169, RP11-253E3.1, ZNF302, RPL31P61, ACTG1P17, RFX2, SENP7,
SPATA33, SELENOH, ZRANB3, STMP1, PLD5, RBM20, ZNF439, RP11-353H3.1, DPPA3, ZNF566, TEKT3, ZC2HC1B, RP11-382D8.5, RP11-77H9.1, CRYBB2P1, ADGRD2, DNAJB5P1, WASH6P, TRAPPC2, FUT6, PAX5, NPM1P40, CCL3, RP11-343H5.4, ZNF320,
HEPACAM, SMG1P7, RIC3, SCYL3, RPL21P10, FAAP24, ZNF462, HMGB1P5, PCDHGA10, CNOT2, ZNF345, APOOL, MTND5P13, TNFRSF13C, UTF1, HYPK, PHACTR1, CLDN11, TRIM72, PBLD, CACNB4, GSTA2, DGUOK, CHCHD2P11, RP11-475C16.1
